Relations of Homo sapiens CSRNP3 in MSigDB transcription factor motif sets, through Pathway Commons

CSRNP3 has its expression controlled by AR; ATP12A; ESRRA; FOXA1; FOXF2; FOXJ2; FOXO1; FOXO3; FOXO4; FOXQ1; GABPA; GABPB2; GATA1; HNF4A; HSF1; HSF2; LEF1; MAF; MEF2A; NR1H4; NR2F2; PBX1; PDX1; PITX2; POU1F1.
CSRNP3 has its expression controlled by POU2F1; POU3F2; POU6F1; PPARA; PPARG; REPIN1; RFX1; SREBF1; SRY; TFAP4; ZEB1.